GRK6 (G protein-coupled receptor kinase 6)
Homo sapiens, KEA3, PhosphoNetworks.rawKSI library

Content: substrates found on protein microarrays (PhosphoNetworks)

Substrates (61):
HCLS1, PRKCD, MYF6, PRKAR1A, MEOX1, TRIP10, ASAP3, LAS1L, IRF3, CD99L2, STIP1, CTTN, HLCS, ZBED1, NOC2L, KCNIP1, EIF4H, PLCD4, ATF6, PRKACB, UBXN1, ACTL6B, RAG2, R3HDM2, GPBP1L1,
CRIP2, TERF2IP, UVSSA, XRCC4, POP7, ANKS1A, NAP1L1, TOE1, PPIE, RXRG, ZYX, PINX1, SERBP1, SNRNP70, EIF4A2, LIG1, ZAP70, XPA, PPP1R13L, MAPK8, BFAR, PHAX, PLK1, KHDRBS2, ZBTB6,
DGCR8, ZNF784, EIF4B, CHEK2, SRXN1, ZNF223, RBM17, MLX, CSDE1, SSBP4, ZHX1
